gga-miR-1651-3p
Gallus gallus, miRDB v6.0

Method: targets predicted by MirTarget, scored from 50 to 100; a score above 80 is most likely real

Predicted targets, score 80 to 90 (344):
PTAR1, KBTBD8, GNA14, RPGRIP1L, QSER1, OPA1, SREK1, YTHDF3, FOXN3, C17orf75, OPRM1, SDK1, DUSP10, FAM199X, PRTG, SPTLC1, DPH5, ELAVL4, MAP2K4, NANS, DAB2, MYCT1, ETF1, IPO9, TAAR1,
PTCHD1, RBPJ, KDM3A, HDAC9, ANKS1B, SMC1B, ATF7IP, UHRF1BP1L, MAST4, MED13, DPY19L3, TDG, MLF1, HOMER1, PEX12, TCF7L2, CIT, TMEM161B, GABRR2, CASP3, MAP3K7CL, FRMPD2, TCP11L1, TRHDE, BECN1,
FAM46D, CYB5R2, AFF3, TOX3, PLEKHG4, ZFYVE21, TTLL7, SLC1A7, KDM5A, AKNAD1, COL8A1, DELE, ZNF592, FOXN2, KDM2A, RFTN2, RNF138, LYPD2, PDPK1, THSD7A, RAD51B, BORA, ENAH, CADM2, ADH4,
DIMT1, OSBPL2, GAN, SET, ARC, HDAC8, OCIAD2, CCDC191, YIPF7, IP6K3, BIK, KLHL34, ZDHHC3, ZFYVE19, SCFD2, GFRAL, ACADS, ST3GAL6, ARVCF, TRABD, COL19A1, PLPPR4, NEXMIF, CALCA, PDZRN4,
DIAPH3, LPAR4, SBK1, DHFR, HECW2, NFATC1, NKIRAS1, KDM6A, PTBP3, TXNDC5, ATXN1, ZIC1, FAM149B1, SLC16A7, AFTPH, PKP2, CEP97, STK39, MMADHC, KHDRBS2, RASGRF2, SLC7A10, NOPCHAP1, ANO5, WDSUB1,
GCLM, THRB, CCDC85A, CNN2, ELAVL1, METTL23, ART4, ABHD2, MAGI2, ZNF804B, GNAQ, UBE2V2, TC2N, SMURF1, PURA, OLFML1, SHANK2, TAOK3, FIGN, PPM1L, ATP9A, SLC24A1, MRPS30, PLXDC1, GSTA4,
PUDP, SRSF11, ERG, SNAP91, ZC3H12B, GRB14, MDGA1, SUMO1, ZDHHC12, RASSF2, RGS1, ZFHX4, GPR19, HOXA9, INPP4B, KCNA6, VIPR1, COPS7B, UPF3A, BICDL1, MTMR7, SLC1A2, LPGAT1, RAC1, RNF150,
LOC101748113, KIF26A, C16orf52, DENND4C, GOLM1, ATP2A2, RTN4R, CDS1, ATG5, LOC423240, TOB2, WDR33, CAPN7, FADD, NPTX2, SSBP2, RSPH14, FAM89A, ARID4B, PAPD5, C4orf33, INSIG2, POU2F1, ST18, COL2A1,
SLBP, KIAA0232, BNC1, STOX2, ADIPOR2, PPP1R9A, STXBP5L, MRPL21, SLITRK4, HNRNPAB, SWT1, AKR1B10, THEMIS, MARCHF7, MAPK12, FNIP2, GPHRB, YTHDF2, KCNS2, MAPRE1, B3GAT1L, FGF6, PANK4, VTI1A, CD74,
RBM26, SLC7A11, UBE2H, GTF2H5, OSBPL11, ST8SIA2, DENND10, TANGO2, INSYN2B, IFNGR2, ATG12, PCGF3, UNKL, ASAP1, TRAPPC3L, ELK4, BFAR, NFX1, SLC45A4, SBNO1, C5orf24, SIM2, MAN1B1, RGS9, PLCXD3,
KCNS3, OGFRL1, VEGFRKDRL, CPZ, LOC421690, CBFA2T3, STK11IP, SCYL2, TRMT6, FGD4, SYBU, DPT, CHD9, OVALX, IGSF9B, CELF4, FBXL8, ADAMTS5, CCZ1, DCLRE1C, LZTS3, NMRK1, MAP1B, CARMIL1, CACNA1C,
BTNL16A2, PPP2R5E, MOCOS, TSHZ2, NUDT12, COL4A2, EDN1, RORA, IL34, ITGA4, PELI2, KCNJ15, ARMC1, PHYHIPL, RSBN1L, ARID4A, GALNT9, RGS9BP, SPAST, C6orf62, XPOT, GATA5, SLC35D3, LOC121106448, ADAT1,
IL20RA, ARHGAP20B, AADACL4B, TMEM175, BTRC, WDR61, DPH6, LDB3, NABP1, CLOCK, CEP85L, ARSD, GNG10, TOPORS, FGL2, CDH8, RFLNA, UGDH, UNC5D, BEND5, FRMD3, HIC2, LRCH1, NEK5, TLK1,
E2F5, SORCS3, ZNF704, RHPN1, ZBTB20, DEXI, TBC1D5, GSTO2, IL21R, PHF6, LETM1, ERGIC2, PPP1R36, ALG5, SYNCRIP, ANKRD12, MIER3, ZBTB41, ARHGAP5

Predicted targets, score 90 to 100 (182):
ADNP2, FOS, NMT2, BNC2, PDK4, CAMSAP2, TRIM67, ZBTB18, KCNMA1, MXI1, RSPO1, KCNH5, TLCD4, AvBD4, FAM179B, XKR6, FAM168B, SHISA1, REEP5, WIPF1, ZNF516, CDK6, BCR, KALRN, CA5A,
FLRT3, HMGB1, DUS1L, HS6ST1, HMBOX1, PRKX, GLMN, CASC4, RNFT1, GUCY1A2, MAN1A2, CREBRF, ACBD5, ADAMTS17, XPO1, DAPP1, SESN3, SLC2A13, CREB5, KLF9, TRPC5, ADGRV1, BCL2L13, FLRT2, DNAJC3,
HLCS, MIA3, TNC, OTUD4, ATAD2, ANAPC10, MTMR10, PPFIBP1, CDC42, NEURL1, PPARGC1A, KCNAB1, C6orf120, C9ORF152, KLF12, SEPHS1, KCNK9, PHF21A, LRP11, GSK3A, SNAPC5, KLF10, UBE3B, TEAD1, TNS3,
CKAP4, TMED7, MIS18A, FBXL7, C1orf21, PCDH17, MTSS1, CDKN1B, FBXL2, NMU, ADGRB3, RNF128, CCSER2, FAM3C, CEP128, FNDC1, MYRIP, USP42, C2orf49, ZFYVE28A, MTR, JADE2, TUBE1, GAPVD1, G3BP1,
PIGA, RNF2, FMNL2, UBXN11, CLVS1, U2SURP, RUFY3, ETS1, PITX2, UBTD2, ICK, GREM2, GTF2F2, SKI, MAPK8, MGAT4B, LOC101751874, TIPIN, DNAJC15, RECK, BAG4, DAAM2, KDM4B, ZC2HC1C, KCNB2,
CCSER1, CD99L2, INTS6, ALKAL2, MITF, RMDN2, DDIAS, RBMS3, ARNT, AEBP2, DLG2, LECT1, AGPS, KIAA1549, PRDM1, AGAP1, STRBP, PTPN14, CDK8, CTTNBP2NL, PICALM, KCNA1, LZTFL1, PROX1, PAN3,
GABARAPL2, LOC420770, C21orf140, TRMU, ENO1, SLC25A32, NTRK2, EIF4E, RNF130, VRK2, COL15A1, SIK2, KCNK5, STAM, PHF21B, ZNF106, HMP19, ADGRG5, PLCE1, SHC4, CLCC1, AGO1, IFT74, CSNK2A2, RPTOR,
ZYG11B, BDNF, MOSPD1, ARHGAP42, NOVA1, KLHL15, LYG3

Transcript models since retired from RefSeq, score 80 or more (397):
XM_015283621, XM_015274672, XM_015293054, XM_015284643, XM_015300130, XM_015287202, XM_015287696, XM_015284647, XM_015288854, XM_015288805, XM_015289957, XM_015294376, XM_015273506, XM_015287800, XM_004947756, XM_015287743, XM_015278741, XM_015289365, XM_015293930, XM_015280552, XM_015276555, XM_015281443, XM_015284640, XM_015299669, XM_015284639,
XM_015284661, XM_015286886, XM_015286888, XM_015294105, XM_015286995, XM_015286421, XM_015284110, XM_015301452, XM_015275252, XM_015286157, XM_015280182, XM_015278744, XM_015282433, XM_004938613, XM_015296511, XM_414155, XM_015286578, XM_015291398, XM_004938375, XM_015275161, XM_015278176, XM_015275707, XM_015297008, XM_015273531, XM_015279411,
XM_015279387, XM_015274464, XM_015280746, XM_015287980, XM_015280483, XM_004940867, XM_015284651, XM_015278755, XM_015280250, XM_015288151, XM_015276174, XM_015284650, XM_015275169, XM_015288548, XM_015280154, XM_015287107, XM_015283954, XM_015288813, XM_015284645, XM_015291050, XM_015294265, XM_015284652, XM_015288175, XM_015279417, XM_015286317,
XM_004947757, XM_015292264, XM_015280180, XM_015286882, XM_015288724, XM_015298047, XM_015288706, XM_015280485, XM_015279789, XM_015289798, XM_015279340, XM_015278177, XM_015286151, XM_015296509, XM_015300792, XM_015287207, XM_015284654, XM_015294102, XM_015278173, XM_015300482, XM_015286584, XM_004949222, XM_015287741, XM_015285073, XM_015296685,
XM_015279996, XM_015287987, XM_015290421, XM_015280169, XM_015289728, XM_015281249, XM_015276826, XM_015296491, XM_015292274, XM_015279397, XM_015275924, XM_015288648, XM_004937722, XM_015284710, XM_015295614, XM_015301374, XM_004944773, XM_015283387, XM_015284641, XM_015287892, XM_015298045, XM_015285256, XM_015279412, XM_015287988, XM_015288734,
XM_015286883, XM_015287983, XM_015283803, XM_015277834, XM_015280152, XM_015290881, XM_015288439, XM_015284649, XM_015290878, XM_015296683, XM_015290333, XM_015283863, XM_004938334, XM_015281325, XM_015286182, XM_015290156, XM_422176, XM_004940192, XM_015280738, XM_015297011, XM_015280157, XM_015283846, XM_004949169, XM_015280175, XM_015280251,
XM_015284534, XM_015284526, XM_015292379, XM_015289489, XM_417344, XM_015281326, XM_015295906, XM_015272625, XM_015280165, XM_015283388, XM_015272485, XM_426509, XM_015280742, XM_001234280, XM_015292021, XM_004939926, XM_015278708, XM_015288730, XM_015281248, XM_015284644, XM_015275168, XM_422312, XM_015276553, XM_015282175, XM_004935336,
XM_015275250, XM_015278178, XM_015280178, XM_015299670, XM_015280168, XM_015284730, XM_015287902, XM_015278888, XM_015284111, XM_015280609, XM_015288153, XM_015283801, XM_004935380, XM_015275962, XM_425704, XM_015284113, XM_015282905, XM_015288399, XM_423016, XM_015287742, XM_015280196, XM_015290335, XM_015284806, XM_015279399, XM_015275926,
XM_004938611, XM_015294103, XM_015288177, XM_015281323, XM_015288794, XM_015278750, XM_015286008, XM_015276716, XM_015275159, XM_015286547, XM_015287990, XM_015286887, XM_015292333, XM_015298046, XM_015279699, XM_015281720, XM_015287982, XM_015282582, XM_015292332, XM_015281666, XM_015275967, XM_004937723, XM_004940450, XM_015276556, XM_015281819,
XM_015289409, XM_015287974, XM_015276175, XM_015275249, XM_015288164, XM_015279429, XM_004949170, XM_015280203, XM_015288148, XM_015282606, XM_004941065, XM_015288799, XM_015280783, XM_015280734, XM_015285120, XM_414478, XM_426211, XM_004949600, XM_015280252, XM_015280708, XM_015283795, XM_015294452, XM_004938336, XM_015283951, XM_015287106,
XM_015287966, XM_015279414, XM_015292374, XM_015291047, XM_015284653, XM_015284659, XM_015300256, XM_015278278, XM_004937725, XM_015275925, XM_015279415, XM_015293052, XM_015284948, XM_015279994, XM_004941945, XM_015286558, XM_015288554, XM_015279386, XM_015291049, XM_015278219, XM_015286885, XM_015281920, XM_015288147, XM_015281364, XM_015280167,
XM_015291055, XM_015288555, XM_015288556, XM_015279413, XM_015287740, XM_015292373, XM_004938889, XM_015280774, XM_015292971, XM_015286581, XM_015288169, XM_420577, XM_015275164, XM_004938762, XM_015292375, XM_015285936, XM_015300179, XM_015288190, XM_015299571, XM_015290341, XM_015292118, XM_015284697, XM_015295887, XM_015299252, XM_004935478,
XM_015286657, XM_015288150, XM_015296519, XM_015281921, XM_015279990, XM_015286154, XM_015286890, XM_015285697, XM_015288186, XM_015284958, XM_015285434, XM_015284968, XM_015284705, XM_015286149, XM_015300184, XM_015285443, XM_015278214, XM_015286992, XM_015294262, XM_015287200, XM_015290354, XM_015290690, XM_015287355, XM_015283134, XM_015278889,
XM_004940702, XM_015275963, XM_015290176, XM_015286183, XM_015293053, XM_015289408, XM_015284658, XM_015291396, XM_015281746, XM_015283644, XM_015278175, XM_015290629, XM_015276549, XM_015285937, XM_015285126, XM_015298048, XM_015288157, XM_015287984, XM_015278762, XM_015278174, XM_015287969, XM_015286990, XM_015288651, XM_004939917, XM_015296342,
XM_420249, XM_414938, XM_015278179, XM_015283631, XM_015279600, XM_419527, XM_015287981, XM_015283135, XM_015294263, XM_015296684, XM_004937731, XM_015286017, XM_015294264, XM_015281748, XM_015292263, XM_015280166, XM_414420, XM_015276923, XM_015288705, XM_015280177, XM_015286994, XM_015278887, XM_015280179, XM_015291054, XM_015284660,
XM_015281796, XM_015292386, XM_015291048, XM_015284642, XM_015284947, XM_003640755, XM_015284656, XM_015284655, XM_015299566, XM_015285813, XM_015283312, XM_015288180, XM_015292116, XM_015286633, XM_015300180, XM_015291051, XM_015282602, XM_015300183, XM_015282604, XM_015300252, XM_015278277, XM_015288156
